Basilar migraine
Homo sapiens, Enrichr library Rare Diseases GeneRIF Gene Lists

Set type: genes associated with a disease
Resource: https://www.ncbi.nlm.nih.gov/gene/about-generif

Genes (210):
ACE, ADCYAP1, ADD1, ADH1B, ADH1C, ADM, ADORA2A, ADRB2, AGT, AGTR1, AHSG, ALDH2, ANK3, AOC1, APOE, APP, AQP1, ASTN2, ATP1A2, ATP1A3, ATP2C2, BACE1, BDNF, C3, C5,
CACNA1A, CACNA1C, CACNA1E, CACNB2, CALCA, CASZ1, CAT, CBS, CCL11, CCR2, CCR3, CCR5, CD14, CLIC5, COL4A1, COMT, CSF2, CSNK1D, CTLA4, CXCL12, CYP19A1, DBH, DDC, DIDO1, DRD1,
DRD2, DRD3, DRD4, DRD5, EDN1, EDNRA, EDNRB, EFHC1, ENO2, ESR1, ESR2, F2, F5, F7, F8, FASLG, FGB, FSHR, GABRA5, GABRE, GABRG2, GABRQ, GABRR1, GC, GNAI2,
GNAS, GNB3, GRIA1, GRIA2, GRIA3, GRIA4, GSTM1, GSTP1, GSTT1, HCRTR1, HCRTR2, HLA-DQB1, HLA-DRB1, HNMT, HTR1A, HTR1B, HTR1D, HTR1E, HTR1F, HTR2A, HTR2B, HTR2C, HTR3A, HTR4, HTR5A,
HTR6, HTR7, ICAM1, IL10, IL13, IL1A, IL1B, IL1RN, IL4, IL4R, IL5RA, IL6, IL9, INSR, IRX4, ITGA2, ITGAL, ITGB2, ITGB3, KCNB2, KCNE2, KCNJ10, KCNJ9, KCNK12, KCNK18,
KCNK2, KCNN3, KCNQ3, KCNS3, LDLR, LRP1, LTA, LTC4S, MAOA, MAOB, MEF2D, MEIS1, MEP1A, MEPE, MGR1, MMP2, MMP3, MMP9, MS4A2, MT-ND4, MT-ND6, MTHFD1, MTHFR, MTR, MTRR,
NAMPT, NFKB1, NNMT, NOS1, NOS2, NOS3, NOTCH3, NPFF, NPPA, NRIP1, NRP1, OPRM1, PGR, PLAUR, PNKD, PON1, PPARA, PPARD, PPARG, PRDM16, PRRT2, PSEN1, PTGS2, RAMP1, RHAG,
ROCK2, S100B, SCGB1A1, SCN1A, SCN5A, SCN9A, SCNN1A, SELE, SELP, SERPINE1, SHMT1, SLC1A2, SLC25A27, SLC2A1, SLC6A3, SLC6A4, SOD1, SOD2, STX1A, TCF7, TGFB1, TH, TNF, TNFRSF21, TPH1,
TPH2, TRPM8, TRPV1, TRPV3, TSPAN2, TYMS, UTS2, VCAM1, VDR, VEGFA
